Organism: Homo sapiens
Source: Harmonizome dataset DisGeNET Gene-Disease Associations
Set type: disease
Association: gene-disease associations curated from genetic association studies
Measurement: genetic association by data aggregation from genome-wide association and other genetic association studies

Genes (51):
ABCB6, ACTB, AKR1B1, AKT1, ANGPT2, C4BPA, CARD14, COL5A1, CXCL8, ESRRB, FABP4, FBN1, FDXR, FKBP4, FLT4, GNG13, GTF2H4, HIF1A, HPRT1, IL15, IL1B, IL6, KALRN, LARGE2, MMP1,
MMP3, MT-CO2, NFKB2, NGF, NHS, PARP1, PDGFRA, PDGFRB, PKD2L1, PRDX2, PRNP, PSIP1, ROM1, SAP30BP, SASH1, SETD2, SLA, SLMAP, TBP, TGFB1, TGFB3, TGFBR1, TNC, TNF, VEGFA,
VPS51

Gene set: Rotator Cuff Syndrome
Link: https://www.disgenet.org/browser/0/1/0/C0263912
